Set: cellular response to oxygen-containing compound (GO:1901701)
Species: Drosophila melanogaster
Database: FlyEnrichr library GO Biological Process 2018
Set type: genes annotated to a Gene Ontology biological process

Genes (27):
bsk, CG7970, Crtc, EcR, Galphaq, Gbp1, Ggamma30A, Ir64a, Ir76b, Ir8a, Lamtor1, Lamtor2, Lamtor3, Lamtor4, Lamtor5, Lst, p38a, p38b, ppk28, RagA-B, RagC-D, raptor, rl, Sesn, Sirup,
Stat92E, Tak1
